# 11896569-table2

Organism: Homo sapiens
Source: Harmonizome dataset GeneSigDB Published Gene Signatures
Set type: PubMedID
Association: gene-PubMedID associations by PubMedID of publication reporting gene signature
Measurement: association by data aggregation

Genes (26):
VEGFC, PDGFA, EFNA3, TYRO3, EPHA1, CD27, JUN, INSR, PTK7, IL2RA, CDC25A, CASP8, NR4A1, FGR, AREG, HGFAC, LIMK1, MAPK8, RAB2A, ICAM1, SRC, RAB6A, CXCL2, ADORA1, JAK3,
KIT

Study: PMID:11896569
Link: http://genesigdb.org/genesigdb/signaturedetail.jsp?signatureId=11896569-table2
